Organism: Xenopus tropicalis
Source: Alliance of Genome Resources disease annotations
Evidence codes: IEA electronic annotation

Associated genes (1):
- hspb3 (heat shock protein family B (small) member 3): implicated via orthology, IEA based on HSPB3 (Hsa)

Disease: autosomal dominant distal hereditary motor neuronopathy 4
A distal hereditary motor neuropathy that has material basis in heterozygous mutation in the HSPB3 gene on 5q11.2.
Identifier: DOID:0111209
Synonyms: DHMN2C; distal hereditary motor neuronopathy, Harding type IIC; distal hereditary motor neuronopathy type 2C; distal hereditary motor neuronopathy, type IIC; distal hereditary motor neuropathy, autosomal dominant 4; distal hereditary motor neuropathy, Harding type IIC
Parent terms: is a autosomal dominant distal hereditary motor neuronopathy
